Leu/Ile iModulon
Escherichia coli K-12 MG1655, iModulonDB, dataset precise278

Regulator: Ile-tRNA or IlvY or Leu-tRNA
Function: Branched-chain amino acid biosynthesis
Category: Amino Acid and Nucleotide Biosynthesis
Overlap with the known regulon: precision 93%, recall 76%
Method: independent component analysis of an RNA expression compendium
Expression variance explained: 0.00%

Member genes:
- thrB (b0003): homoserine kinase [Nucleotide transport and metabolism]
- thrC (b0004): threonine synthase [Amino acid transport and metabolism]
- yaaX (b0005): DUF2502 domain-containing protein YaaX [Function unknown]
- leuD (b0071): 3-isopropylmalate dehydratase subunit LeuD [Amino acid transport and metabolism]
- leuC (b0072): 3-isopropylmalate dehydratase subunit LeuC [Amino acid transport and metabolism]
- leuB (b0073): 3-isopropylmalate dehydrogenase [Energy production and conversion]
- leuA (b0074): 2-isopropylmalate synthase [Amino acid transport and metabolism]
- ilvM (b3769): acetolactate synthase II subunit IlvM [Amino acid transport and metabolism]
- ilvE (b3770): branched-chain-amino-acid aminotransferase [Amino acid transport and metabolism]
- ilvD (b3771): dihydroxy-acid dehydratase [Amino acid transport and metabolism]
- ilvA (b3772): threonine deaminase [Amino acid transport and metabolism]
- ilvC (b3774): ketol-acid reductoisomerase (NADP(+)) [Amino acid transport and metabolism]
- ilvG_1 (b4488_1): acetolactate synthase II, large subunit, N-ter fragment (pseudogene)
- ilvG_2 (b4488_2): acetolactate synthase II, large subunit, C-ter fragment (pseudogene)
